# vacuolar transporter chaperone complex

Organism: Homo sapiens
Source: Harmonizome dataset COMPARTMENTS Text-mining Protein Localization Evidence Scores
Set type: cellular component
Association: protein-cellular component associations from automated text-mining of biomedical literature
Measurement: association by text-mining

A protein complex that contains four related proteins that have been implicated in several membrane-related processes, such as sorting of H+-translocating ATPases, endocytosis, ER-Golgi trafficking, vacuole fusion, vacuolar polyphosphate homeostasis and the microautophagic scission of vesicles into the vacuolar lumen. The complex is enriched at the vacuolar membrane, but also found in other cellular compartments, including the ER and the cell periphery. In Saccharomyces, the subunits are Vtc1p, Vtc2p, Vtc3p and Vtc4p. (Gene Ontology, GO_0033254)

Genes (2):
YKT6, NSF
